hypogonadotropic hypogonadism 7 with or without anosmia
Rattus norvegicus, Alliance of Genome Resources disease annotations

A hypogonadotropic hypogonadism that has material basis in homozygous or compound heterozygous mutation in the GNRHR gene on chromosome 4q13, sometimes in association with mutation in another gene. No patients with anosmia have been reported.

Identifier: DOID:0090078
Synonyms: GNRHR-related condition; GNRHR-RELATED DISORDERS; HH7; idiopathic hypogonadotropic hypogonadism; IHH; ISOLATED CONGENITAL HYPOGONADOTROPIC HYPOGONADISM
Parent terms: is a autosomal recessive disease; is a hypogonadotropic hypogonadism
Evidence codes: IEA electronic annotation

Associated genes (3):
- Fgfr1 (Fibroblast growth factor receptor 1): implicated via orthology, IEA based on FGFR1 (Hsa)
- Gnrhr (gonadotropin releasing hormone receptor): implicated via orthology, IEA based on GNRHR (Hsa), Gnrhr (Mmu)
- Nsmf (NMDA receptor synaptonuclear signaling and neuronal migration factor): implicated via orthology, IEA based on NSMF (Hsa)
